HCC1187
Homo sapiens, Harmonizome dataset CCLE Cell Line Gene Mutation Profiles

disease: primary ductal carcinoma (Cell Line Ontology, CLO_0003632)

Set type: cell line
Association: gene-cell line associations by mutation of gene in cell line
Measurement: gene mutation by hybrid capture sequencing

Genes (81):
- AAK1 (AP2 associated kinase 1)
- ACACA (acetyl-CoA carboxylase alpha)
- ADAM17 (ADAM metallopeptidase domain 17)
- ADAM28 (ADAM metallopeptidase domain 28)
- ADAMTS20 (ADAM metallopeptidase with thrombospondin type 1 motif 20)
- ADGRG4 (adhesion G protein-coupled receptor G4)
- AKAP12 (A-kinase anchoring protein 12)
- AKAP9 (A-kinase anchoring protein 9)
- ALPK2 (alpha kinase 2)
- BAP1 (BRCA1 associated deubiquitinase 1)
- BCR (BCR activator of RhoGEF and GTPase)
- BTK (Bruton tyrosine kinase)
- CCN3 (cellular communication network factor 3)
- CEP43 (centrosomal protein 43)
- CLTCL1 (clathrin heavy chain like 1)
- COQ8A (coenzyme Q8A)
- CREB3L2 (cAMP responsive element binding protein 3 like 2)
- CXCL12 (C-X-C motif chemokine ligand 12)
- CYB5R4 (cytochrome b5 reductase 4)
- DDR2 (discoidin domain receptor tyrosine kinase 2)
- DIP2C (DIP2 acetate--CoA ligase C (putative))
- DYRK1A (dual specificity tyrosine phosphorylation regulated kinase 1A)
- EDN1 (endothelin 1)
- EPHA6 (EPH receptor A6)
- EPHA8 (EPH receptor A8)
- EPHB6 (EPH receptor B6)
- ETV1 (ETS variant transcription factor 1)
- FGFR3 (fibroblast growth factor receptor 3)
- FLI1 (Fli-1 proto-oncogene, ETS transcription factor)
- FN1 (fibronectin 1)
- GRAMD1B (GRAM domain containing 1B)
- GRIA3 (glutamate ionotropic receptor AMPA type subunit 3)
- GUCY2C (guanylate cyclase 2C)
- HNF1A (HNF1 homeobox A)
- ILK (integrin linked kinase)
- ITIH6 (inter-alpha-trypsin inhibitor heavy chain family member 6)
- KMT2C (lysine methyltransferase 2C)
- MAML3 (mastermind like transcriptional coactivator 3)
- MAP3K14 (mitogen-activated protein kinase kinase kinase 14)
- MAPKAPK3 (MAPK activated protein kinase 3)
- MCL1 (MCL1 apoptosis regulator, BCL2 family member)
- MSH3 (mutS homolog 3)
- MYH9 (myosin heavy chain 9)
- NCAM1 (neural cell adhesion molecule 1)
- NEK3 (NIMA related kinase 3)
- NFIA (nuclear factor I A)
- NFKBIA (NFKB inhibitor alpha)
- NOS2 (nitric oxide synthase 2)
- NPR1 (natriuretic peptide receptor 1)
- NR1H2 (nuclear receptor subfamily 1 group H member 2)
- NR3C1 (nuclear receptor subfamily 3 group C member 1)
- NUP98 (nucleoporin 98 and 96 precursor)
- PAX3 (paired box 3)
- PAXIP1 (PAX interacting protein 1)
- PCDH15 (protocadherin related 15)
- PDGFRA (platelet derived growth factor receptor alpha)
- PDK4 (pyruvate dehydrogenase kinase 4)
- PMS1 (PMS1 homolog 1, mismatch repair system component)
- PPP3R1 (protein phosphatase 3 regulatory subunit B, alpha)
- PRAME (PRAME nuclear receptor transcriptional regulator)
- PRKAA2 (protein kinase AMP-activated catalytic subunit alpha 2)
- PRKDC (protein kinase, DNA-activated, catalytic subunit)
- PTCH2 (patched 2)
- RECQL4 (RecQ like helicase 4)
- SMG1 (SMG1 nonsense mediated mRNA decay associated PI3K related kinase)
- SPEN (spen family transcriptional repressor)
- SSX1 (SSX family member 1)
- STK17B (serine/threonine kinase 17b)
- STK31 (serine/threonine kinase 31)
- TEC (tec protein tyrosine kinase)
- TGFB2 (transforming growth factor beta 2)
- TLK1 (tousled like kinase 1)
- TMEM123 (transmembrane protein 123)
- TNFRSF1A (TNF receptor superfamily member 1A)
- TPR (translocated promoter region, nuclear basket protein)
- TRIM33 (tripartite motif containing 33)
- TRPS1 (transcriptional repressor GATA binding 1)
- TSC2 (TSC complex subunit 2)
- TTN (titin)
- ZNF423 (zinc finger protein 423)
- ZNF608 (zinc finger protein 608)
